Organism: Caenorhabditis elegans
Source: WormEnrichr library Coexpression Predicted GO Biological Process 2018
Set type: genes predicted for the term from their co-expression with genes already linked to it

Genes (200):
aat-3 abt-2 acdh-10 ace-2 acl-12 acr-5 acr-6 afd-1 ama-1 apa-2 atf-7 atg-2 atg-9 B0303.11 C06A8.6 C24A8.6 C50F4.10 camt-1 catp-7 cbp-1 cdr-4 cebp-1 ced-1 cfi-1 chd-3
clp-4 cls-2 cnt-2 col-99 coq-6 cpt-1 crb-1 cst-2 cyc-2.2 cyp-33C7 cyp-33C8 daf-2 daf-3 daf-4 daf-5 daf-8 dlk-1 dos-3 dys-1 eat-17 efk-1 efn-4 egl-10 egl-4 egl-8
elc-1 elo-7 emb-8 epg-5 F10G7.10 F17E9.3 frm-1 gap-1 gck-4 glna-1 gob-1 gon-2 hda-4 hecd-1 hif-1 hpo-11 ipla-2 jac-1 K02F3.2 kcc-2 kgb-2 kin-14 kpc-1 lam-2 let-526
let-711 let-765 let-805 lgc-31 lin-14 lin-17 lin-59 lit-1 lrk-1 lrp-1 lrp-2 M05D6.1 madd-2 mak-1 mca-3 mdt-15 mef-2 mep-1 mgl-2 mml-1 mrp-1 mrp-2 mrp-5 mtm-3 myrf-2
ncr-1 nhx-4 nhx-8 nkb-1 npr-14 nra-1 nsy-1 nurf-1 nxf-1 oga-1 ogt-1 olrn-1 pad-1 par-1 pck-1 pde-2 pde-6 pek-1 pezo-1 phkb-1 piki-1 plx-1 pod-2 prk-1 ptp-3
pxl-1 R08F11.1 R11F4.1 rbc-1 rho-1 rle-1 rpm-1 rsks-1 sca-1 sdc-3 sea-2 sel-2 set-16 set-26 shn-1 siah-1 sid-3 skn-1 sma-1 sma-9 snf-6 snrp-200 sop-2 spc-1 spl-3
spsb-1 ssl-1 sup-26 sup-37 swsn-1 swt-1 syg-1 T19D12.5 tag-329 tank-1 tax-6 tbc-14 tbc-17 ten-1 tftc-1 tln-1 tmem-107 tpa-1 tra-1 ttc-7 tub-2 ubc-8 uggt-1 unc-103 unc-116
unc-16 unc-32 unc-33 unc-44 unc-49 unc-51 unc-53 unc-70 unc-73 uso-1 vab-10 vab-19 vglu-2 vhp-1 vps-50 W07E11.1 xrn-1 Y38F2AR.12 Y70G10A.3 Y92H12A.2 zer-1 zfh-2 zfp-1 zip-9 zoo-1

Gene set: regulation of protein modification by small protein conjugation or removal (GO:1903320)
